GO term: cAMP catabolic process
Species: Dictyostelium discoideum
Database: Gene Ontology annotations
Description: The chemical reactions and pathways resulting in the breakdown of the nucleotide cAMP (cyclic AMP, adenosine 3',5'-cyclophosphate).
Identifier: GO:0006198
Synonyms: 3',5' cAMP catabolic process; 3',5' cAMP catabolism; 3',5'-cAMP catabolic process; 3',5'-cAMP catabolism; adenosine 3',5'-cyclophosphate catabolic process; adenosine 3',5'-cyclophosphate catabolism
Parent terms: is a purine ribonucleotide catabolic process; is a cyclic nucleotide catabolic process; is a cAMP metabolic process
Aspect: biological process
Evidence codes: IEA electronic annotation

Genes annotated directly (2):
- pde7 (cAMP phosphodiesterase): involved in, IEA
- pdsA (cAMP phosphodiesterase): involved in, IEA
